Organism: Homo sapiens
Source: ChEA3 tissue library, liver
Content: genes co-expressed with the factor in samples of this tissue

Co-expressed genes (300):
URB2, ZKSCAN5, ZNF398, KDM3B, ZNF551, TPR, RIMBP3, SPECC1, TATDN2P2, RBM28, QRICH1, HEATR1, SMCR8, CHD8, CPSF6, DDB1, SART3, BCLAF1, TTF2, RPL7AP10, ZNF142, ANKRD27, ZNF431, ZBED4, HIPK1,
ANAPC1, CNOT1, GTF3C1, LIG3, FAR1, ZFR, DHX15, POLR1A, SETD2, TRRAP, DHX9, UBE2CP1, ZFYVE26, ZNF8-ERVK3-1, DCAF16, CAND1, RANBP2, SMARCAD1, SCAF8, TMPPE, ZSCAN12, GAPVD1, TOPBP1, APC, POLR2B,
ZGRF1, EXOC4, SF3B1, NUP205, MSH6, KLHL18, TAS2R3, FUBP1, ZNF772, BTBD7, NSD2, CEP97, MATR3, ZNF850, ZNF724, CEP85, POMK, ZNF646, ZNF678, NRF1, SLC39A10, ZSCAN20, ADD1, ZBTB24, ZNF71,
KDM5A, BORA, HECTD4, SMARCC1, RIF1, GALNT10, HERC2, AHCTF1, DPF2, PRR14L, SUPT16H, GIGYF2, TASOR2, ZNF607, ARID2, RBM12B, FEM1A, RALGAPB, RNF216, CTBP2, BAZ1B, GPATCH8, AMBRA1, ZNF730, SF3B3,
PAXIP1, IGF2BP1, NUP107, KIDINS220, HIF1AN, ZNF17, SP4, USP32P3, KDM4C, RABGAP1, SON, ZNF207, NSMAF, TRIP12, AREL1, NIPBL, RBM12, ABCF2, FNBP1P1, CKAP5, TET3, MAP3K4, ZBTB39, KDM5B, NSD1,
ALMS1, MGA, WDR82, AK3P3, KANSL1, IKZF2, TRAPPC10, NSD3, RGS9BP, SPRTN, DLG5, ATP6V0A2, VPS13B, ATP2B1, STIL, STRBP, POLQ, RP11-477E3.2, ZNF14, TCERG1, KIF24, CPAP, PBRM1, MMS22L, FAM53B,
SP3, SMARCA5, AMMECR1, BRD2, GSTCD, WDHD1, SBNO1, ATP7A, GTF3C4, DBF4, ZNF714, NUP133, ATAD2B, NFYA, CIP2A, CLTC, ZNF530, JARID2, OSBPL3, UBN2, RP3-415N12.1, RP11-536L3.4, TEX10, MED23, DVL2,
CHD4, NUDT4B, NUDT4P2, ZMYND8, TICRR, AC005042.2, DHX8, IARS1, ADNP2, OSBPL8, VN1R81P, DIDO1, ILF3, POLA1, RCC2, USP24, SLC38A1, KNTC1, CEP295, SLC7A5P1, RBM15B, ZNF594, UBR5, CDYL, KIF18A,
AFG2A, CRYZP1, RFWD3, LRBA, TOP2B, RBL1, RP11-445J14.1, PLK4, NAA15, ZNF786, LNPEP, TRIM28, USP22, HSPD1P11, AGTPBP1, TGFBRAP1, CDC25A, PPP1R12A, ZNF518B, RBM15, NVL, CHD7, TRIM59, EPRS1, ZNF526,
MACROH2A1, BLM, CENPI, RCOR1, SUV39H2, GPSM2, PTBP3, CBX5, NUP93, SMC2, ZNF286A, IGF2BP3, AKAP10, HNRNPR, LEMD3, USP37, ZNF407, RP11-329J18.4, PPIP5K2, FER, CSNK1G2P1, RP11-366M4.11, EIF3A, EID3, SMCHD1,
HNRNPA1P49, PIKFYVE, HK1, BIRC6, CPSF2, KLHL11, MED13L, RP11-598P20.3, RP11-381E24.1, CNOT6, MARS1, ZNF90P1, POLR3A, COG5, STAG1, POFUT3, ABCC5, ANKIB1, ZNF8, RNF40, USP34, C20orf144, WDR62, ZNF45, CCDC136,
NUP153, KMT2C, BRCA2, LARS1, EZH2, SMAD2, CHST10, NUP98, ZNF708, SHLD2P2, HMGXB3, MYH10, HIC2, ZNF549, ZNF649, IP6K1, ADCY7, PDS5A, ICE1, ZNF394, FANCI, ZNF738, CRACD, C6orf163, CCNT1

Transcription factor: ZSCAN25 (zinc finger and SCAN domain containing 25)
